GO term: calcium-activated cation channel activity
Species: Candidozyma auris
Database: Gene Ontology annotations
Description: Enables the transmembrane transfer of an inorganic cation by a channel that opens when a calcium cation has been bound by the channel complex or one of its constituent parts.
Identifier: GO:0005227
Synonyms: calcium activated cation channel activity
Parent terms: is a monoatomic ion-gated channel activity; is a ligand-gated monoatomic cation channel activity
Aspect: molecular function
Evidence codes: IEA electronic annotation

Genes annotated directly (3):
- B9J08_000501: enables, IEA
- B9J08_000591: enables, IEA
- B9J08_005522: enables, IEA
